Gene set: PMC2481274-pone.0002737.s004.xls-IFNbeta up-reg-Gene Symbol
Species: Homo sapiens
Database: Enrichr library Rummagene signatures
Study: PMC2481274
Set type: gene sets mined from supplementary tables of open-access papers
Resource: https://rummagene.com/

Labelled up (112):
ACE2, ADAR, ANKFY1, APOL1, APOL2, APOL6, CASP1, CASP7, CASP8, CH25H, CLEC7A, CMTR1, CNP, CTSC, CXCL10, DTX3L, EIF2AK2, EPSTI1, FAS, FBXO6, GBP1, GBP2, GBP3, HELZ2, HERC6,
IFI27, IFI27L1, IFI27L2, IFI35, IFI44, IFI44L, IFIH1, IFIT1, IFIT1B, IFIT2, IFIT3, IFITM1, IFITM2, IFITM3, IRF2, IRF7, IRF9, ISG15, JDP2, LAMP3, LAP3, LY6E, MASTL, MLKL, MNDA,
MOB3C, MX1, MX2, MYD88, NCOA7, NLRC5, NMI, OAS1, OAS2, OAS3, PARP12, PARP14, PARP4, PARP9, PHF11, PLSCR1, PML, PNPT1, PSMB8, PSMB9, PYHIN1, RAD50, RBCK1, RIGI, RSAD2,
SAMD9L, SCO2, SLC25A28, SLFN12, SLFN12L, SLFN5, SP100, SP110, STARD5, STAT1, STAT2, TAP1, TDRD7, TENT5A, TLDC2, TNFRSF25, TNFSF10, TREX1, TRIM14, TRIM21, TRIM25, TRIM26, TRIM38, TRIM56, TRIM69,
UBE2L6, USP18, USP41P, XAF1, ZC3HAV1, ZCCHC2, ZNF107, ZNF208, ZNF729, ZNF91, ZNF99, ZNFX1
